Organism: Homo sapiens
Source: Harmonizome dataset Pathway Commons Protein-Protein Interactions
Set type: interacting protein
Association: protein-protein associations from low-throughput or high-throughput protein-protein interaction data
Measurement: association by data aggregation

Genes (13):
- ASH2L (ASH2 like, histone lysine methyltransferase complex subunit)
- AKR1B1 (aldo-keto reductase family 1 member B)
- TCAP (titin-cap)
- SRC (SRC proto-oncogene, non-receptor tyrosine kinase)
- TRIM27 (tripartite motif containing 27)
- FHL1 (four and a half LIM domains 1)
- WDR5 (WD repeat domain 5)
- CRK (CRK proto-oncogene, adaptor protein)
- FYN (FYN proto-oncogene, Src family tyrosine kinase)
- UBC (ubiquitin C)
- HIRA (histone cell cycle regulator)
- MYOD1 (myogenic differentiation 1)
- NCK1 (NCK adaptor protein 1)

Gene set: PAX7
paired box 7. This gene is a member of the paired box (PAX) family of transcription factors. Members of this gene family typically contain a paired box domain, an octapeptide, and a paired-type homeodomain. These genes play critical roles during fetal development and cancer growth. The specific function of the paired box 7 gene is unknown but speculated to involve tumor suppression since fusion of this gene with a forkhead domain family member has been associated with alveolar rhabdomyosarcoma. Three transcript variants encoding different isoforms have been found for this gene. [provided by RefSeq, Sep 2008] (NCBI Entrez Gene Database, 5081)
Link: http://www.ncbi.nlm.nih.gov/gene/5081
